Organism: Homo sapiens
Source: Enrichr library PFOCR Pathways 2023
Set type: genes read from a pathway figure of a published paper
Resource: https://pfocr.wikipathways.org/

Genes (9):
- WT1 (WT1 transcription factor)
- HDAC1 (histone deacetylase 1)
- HDAC2 (histone deacetylase 2)
- PAX2 (paired box 2)
- SALL1 (spalt like transcription factor 1)
- HNF1A (HNF1 homeobox A)
- LHX1 (LIM homeobox 1)
- SIX2 (SIX homeobox 2)
- HNF4A (hepatocyte nuclear factor 4 alpha)

Gene set: PMC6001373 F12
Study: PMC6001373
